Organism: Homo sapiens
Source: DIANA-TarBase v9 (part 1 of 2)

Targets supported by CLASH, HITS-CLIP (1):
NUP214

Targets supported by CLASH, HITS-CLIP, PAR-CLIP (1):
STX4

Targets supported by Chimeric fragments (13):
- AGPAT5 (1-acylglycerol-3-phosphate O-acyltransferase 5)
- ANKRD40 (ankyrin repeat domain 40)
- CEBPG (CCAAT enhancer binding protein gamma)
- DLX2 (distal-less homeobox 2)
- EXOSC9 (exosome component 9)
- GPT2 (glutamic--pyruvic transaminase 2)
- GSPT1 (G1 to S phase transition 1)
- KRIT1 (KRIT1 ankyrin repeat containing)
- PAG1 (phosphoprotein membrane anchor with glycosphingolipid microdomains 1)
- PDE7A (phosphodiesterase 7A)
- RPS14 (ribosomal protein S14)
- ZNF592 (zinc finger protein 592)
- ZNF620 (zinc finger protein 620)

Targets supported by Chimeric fragments, HITS-CLIP (4):
- PPP1CC (protein phosphatase 1 catalytic subunit gamma)
- SMIM13 (small integral membrane protein 13)
- RIF1 (replication timing regulatory factor 1)
- NAA25 (N-alpha-acetyltransferase 25, NatB auxiliary subunit)

Targets supported by Chimeric fragments, HITS-CLIP, Microarrays, PAR-CLIP, qCLASH (1):
HMGB2

Targets supported by Chimeric fragments, HITS-CLIP, PAR-CLIP (10):
- ARHGAP35 (Rho GTPase activating protein 35)
- KMT2A (lysine methyltransferase 2A)
- MARCHF6 (membrane associated ring-CH-type finger 6)
- CCNT2 (cyclin T2)
- PNN (pinin, desmosome associated protein)
- CCND1 (cyclin D1)
- MINK1 (misshapen like kinase 1)
- RAB5B (RAB5B, member RAS oncogene family)
- ZBTB39 (zinc finger and BTB domain containing 39)
- SPEN (spen family transcriptional repressor)

Targets supported by Chimeric fragments, HITS-CLIP, PAR-CLIP, qCLASH (1):
- FRAT2 (FRAT regulator of Wnt signaling pathway 2)

Targets supported by Chimeric fragments, HITS-CLIP, qCLASH (1):
ZCCHC14

Targets supported by Chimeric fragments, PAR-CLIP (3):
- GNL3 (G protein nucleolar 3)
- TJAP1 (tight junction associated protein 1)
- UEVLD (UEV and lactate/malate dehyrogenase domains)

Targets supported by Chimeric fragments, PAR-CLIP, qCLASH (1):
FGF2

Targets supported by Chimeric fragments, qCLASH (3):
KLF6 MT-CO3 TMED4

Targets supported by HITS-CLIP (2001):
POSTN, ARPP19, RAP1GDS1, MXI1, SENP3-EIF4A1, RIDA, TNFAIP1, TRIP11, RFPL2, PCGF2, ZNF585A, GBF1, NOL4, IBTK, FBXL16, MPDU1, CLIP2, RDH14, ENSG00000267110, TIMP3, HAPLN2, PTPRG, ADGRL4, KATNB1, FAM13B,
SLC35D2, SRM, PIK3C3, LRP11, SETD2, ENOX1, MAN2A2, KDM4C, DDX52, KIF26B, RAB22A, MAP2K7, GGACT, ACLY, H3C7, CRBN, ARL8B, TMEM276, AGO3, KIF16B, SNX33, YIPF2, UBTD1, SNAP23, DENND2A,
FMN1, GAS6, ORAI2, USP46, ZBTB46, BEND5, CIAO2B, PCDHA2, JPH1, IFT172, HSPE1-MOB4, CDH1, APOL1, ESF1, MAPK8IP1, MB21D2, ENSG00000258830, ACIN1, PYGB, MMS19, POMGNT2, WWC3, MORC2, AXL, FRY,
UBE2QL1, ZKSCAN5, TMUB1, MOB4, ZNF18, VWC2L, SLITRK3, FAT4, CRLS1, ATP8A2, RXRB, SLC39A3, RBM22, WDR13, NFIX, CACNA1C, ERCC6L2, SLC25A10, BRD3OS, CWC15, ODF2L, ESRRA, PGAM5, WNK3, HNRNPA2B1,
RIMS1, LTN1, TRAPPC4, AIFM1, SLC25A46, SLC1A3, CLK2, SERPINE2, NARS2, KCNN2, IL6R, ENOX2, CEP95, RINT1, PCDHAC2, SLC39A13, SNW1, IVD, TNS3, ENSG00000289695, ENSG00000262304, MAP2K4, ARCN1, BTD, ADAP1,
CACNB4, PXDN, PIP4K2B, EVI5L, CAMSAP2, YTHDF3, CHIC1, SLC61A1, SRPK1, MCM3AP, CTNND2, SEZ6, BRD3, DMD, DDX3Y, JADE3, EHBP1, RSBN1, LPAR1, CNST, WDFY1, WASHC5, CARD10, MYO1B, ZNRF3,
CARMIL2, TIAM2, MFSD8, DDR1, PAQR3, H2AC11, PDLIM5, GPNMB, GPRASP2, UFSP2, ASAP2, POLGARF, TTLL5, DELE1, VDAC1, AVL9, GPR156, HSD17B12, PNMA1, ARMCX3, HMOX2, COPS4, ABI1, H1-5, BCAM,
PLD1, EIF2S1, RTCB, GMPS, ATXN2, STAT1, MAP2K1, ENSG00000285854, MAG, NDUFV1, AMOTL1, THSD7A, CRISPLD2, ATP9A, TFAP2C, KIAA0930, NOL11, EPN2, CACNA1A, GNPAT, RORA, MAN1A1, INTS7, PALS1, TMEM87B,
ENSG00000282034, CLCN3, ENSG00000283761, SLC16A10, SUSD4, EFL1, POLA1, SEPHS1, DYM, POLR2C, KRT5, IGF1R, PTPRA, EMC2, MECOM, FREM2, PPIG, PIGG, VAPA, SLC2A12, ATP6AP1, ARHGAP17, ZNF8, TMOD2, FTSJ3,
ARNT, YPEL4, FTO, TSPAN5, DDIT3, IRF2BPL, NDST4, CYB5R4, SPTAN1, MAPK1, SLC22A23, CALM1, ABCA2, TIMM10B, SHROOM2, MEF2A, IFT74, FMR1, URB1, TRIM33, LRRC20, ENSG00000288894, PHF23, HMGXB3, CAMSAP3,
ZNF462, KHDC4, EPHB4, PLA2R1, PPP6R1, MAGI2, MAPK10, GPR161, NMNAT2, RABGAP1L, CNOT2, BCAR1, AP2A1, ZMAT2, WTAP, TNIK, ADGRL3, FSD1, KDM3A, RUNDC3B, CELF4, OGDH, RAC1, CD53, CCNI,
CAMK2N1, PCDHA11, KIFAP3, GART, C2CD2, AAAS, TCAF1, ENSG00000267059, CPEB3, ELOVL2, NRBP2, LBR, NCKAP1, DCAF12, RCOR3, BHLHE41, GALNT11, PRKACB, BAZ2B, KIF2A, ZBTB49, ETFDH, KLHL24, CEMIP, RTN3,
BHLHE40, METTL17, CPLANE1, RABGAP1, SEC31A, SAMTOR, PRKAA2, COMMD4, KIAA0319L, ADAMTS19, ANKRD39, HOOK1, NELL2, ZNF236, HIP1R, TTC13, TMCO6, CNTN5, SYT16, ARHGEF18, MICU1, CD93, RIMS2, RAPGEF2, MTMR9,
SLC9D1, DTX3, VPS54, FUBP3, PARP4, HERC2, GM2A, CEP290, LIN7A, FAIM2, ZNF577, GABPB2, ZNF326, YEATS2, RAI14, SEC61G, RPRD1B, SUGT1, FRZB, RAPH1, UBALD1, CAMK2B, ADPRH, SHISA2, APPL1,
SCARF1, MATCAP1, ENSG00000288698, MED14, ARL6IP6, PAPSS1, ZNF106, VEZT, SLC30A6, NDN, DPF2, LRCH2, PIAS3, CADM2, C2CD2L, GRIK3, ERCC1, CDH5, SPEF2, BTBD10, CPD, DGKH, MYOM2, QKI, PDE1A,
NDUFS8, EIF4ENIF1, SUSD6, DFFB, H4C3, BORA, PKDCC, COL4A2, KANSL1, ENSG00000289720, P2RY11, TST, PARK7, GEMIN4, WSB1, MLXIPL, DMXL2, RASA3, UHMK1, MDH1, PSD3, ASIC1, PTH1R, STRADA, ISOC1,
MTMR7, USP6NL, SCAP, EPN3, ACOX3, AIG1, NPTN, STARD3NL, HADH, SLC4A3, PEX5L, ABHD16A, FGD5, STXBP6, NEK9, PAWR, CLIC1, DEGS1, IRF2BP2, ERBB4, ELP6, ZMYM4, NAPEPLD, USP27X, P2RY14,
BCKDHB, MON2, UNC5C, TXNDC11, RECQL5, PTGES3L-AARSD1, CCDC117, ENSG00000290315, ANKRD45, POLR3H, SERPINB1, HEBP1, STYX, PCNT, SRPX, MYO9A, SENP7, ZNF276, KATNBL1, SPIN4, KIF11, RYR2, TBC1D9, YIF1A, OGT,
HEATR5A, GAL3ST4, SLC35A3, KICS2, BUB3, WAPL, USP15, RND2, SLC15A2, PTPN3, UBE2L3, ACAN, CEP68, ATP5PD, ALDH2, KCNK1, CNTNAP4, SEC63, RASD2, SALL1, AP3M2, HCFC2, QARS1, CPT2, FLOT1,
TRIM25, TTC39B, PTPN4, CHPF, CSMD3, RIOX1, SCN3A, SPRED1, IKZF2, SLC25A40, H3-3B, ALDH18A1, ZNF98, PTPRK, MUC1, SCP2, CAMK2G, ZNF654, MGA, FERMT1, MCHR2, ATP6V1G1, HSPB7, PDPR, MICOS13,
GALNT10, SMARCA1, SHMT2, PPP1R13B, DAGLB, CD63, HTATSF1, HELZ, TIGD3, RPUSD4, PRPF19, LRRN2, DROSHA, NFE2L2, MKX, RYR3, MYCBP2, SORBS2, EPC2, ADAMTS10, NUS1, LASP1, PPP2R5A, USF1, RFT1,
GNG11, AARSD1, ZNF219, CMTR1, TLCD5, MAFK, TMEM184B, TNNI3, GPAT2, LAMA2, SELENOH, LRIF1, EPS8, SQSTM1, CHD5, USP30, CACNA1H, ABCD2, ZBTB5, PRICKLE2, HSPA4, DOP1A, NCDN, BTG3, COG7,
SNX19, SHPK, ERLIN1, STXBP5L, STK40, MTF2, EXTL1, PHIP, SNX30, ENSG00000125695, PCLO, TRMT1L, TTLL7, MFN1, PLCXD3, MAP1S, CNOT6L, TPTEP2-CSNK1E, FOCAD, IMPDH1, NPTXR, DHX57, RHOBTB3, MYBBP1A, USP13,
RHOC, CCDC47, CNTNAP3, FZD4, DOP1B, RAB39B, WDR7, WDR91, TJP1, PTPDC1, AMER2, ZW10, KPNB1, SLC39A6, LNPK, MED22, VSIG10, FBXO32, NPHP3-ACAD11, CDKN2D, NIPSNAP3A, GTPBP3, ATF7-NPFF, ENSG00000259900, CMBL,
ENSG00000257411, ABCD4, MADD, KLHL15, MVB12B, ACVR2B, COPS7B, HERC4, ATIC, TSPYL2, GOLPH3, REPS2, SALL2, THBS1, SLC60A1, SLC7A14, GPR137C, ZNHIT6, TNPO1, DZIP3, ENSG00000258529, SLITRK2, DFFA, L3MBTL2, ITGA2,
COMMD10, LTBP1, NCOA1, CENPB, PLS3, EIF5B, BIRC2, GBE1, DNAJC5, GIGYF2, CPEB1, TRIM2, ZFP91-CNTF, NIPA2, STK3, ADIPOR1, XRN1, BRD1, TRIM67, TTC17, PPP1R37, TGFBR1, RASA1, TM2D2, POM121,
ARAP3, SLC6A17, ENSG00000251357, MYEF2, C15orf40, TVP23A, YLPM1, GABBR2, EGFL7, DDX46, ETV5, UBQLN1, DRAM2, SUOX, MYH7, UBA3, CDH13, KCTD3, CYFIP1, RRAD, ACBD3, SLC29A4, SEMA5A, DNAH9, TRIR,
KTN1, LNX1, STAG3, PRKDC, MED8, STAM, VAV2, TECPR2, DCP1A, TRAP1, UPF3B, RPL4, IKBKB, UBASH3B, PDGFRB, ATP9B, MAP2K2, RBM15B, RAP2B, YY1, MYO6, CADM3, PDCD6IP, CCDC138, GTF3C1,
RBM48, PRRG1, COQ7, TBX3, USP25, CCN2, ATF2, SLC12A8, ATXN1, TMED2, DDN, LRRC42, TSG101, VWA1, RARG, CNTN3, MARCHF7, ERMP1, RIPK1, ADORA2B, ZDHHC9, POLR3C, KSR1, PA2G4, CCDC97,
NTN4, MAZ, SV2A, MRPL20, ELF1, FEZ2, TEX10, NAV1, MFF, DOCK10, TMTC3, ADRB2, PIBF1, NUMBL, PIK3CB, ERC1, MFSD1, CTSB, PPA1, GRIN1, ZMYM3, EXTL3, ENSG00000288637, CDC27, SLC9B2,
PGAP4, RNFT2, PI4KA, CERS1, TRIM37, SLC6A11, TPR, PCDHA13, MYOF, KANK1, TADA2B, WDR43, CCNJ, CALCOCO1, PCDH17, COL12A1, SYNM, TMEM132A, SERBP1, KEAP1, RNF19A, BIRC6, HPCAL4, SNX27, TFDP2,
NRM, GEMIN2, SFXN2, TRPM7, LAS1L, EXOSC10, SCYL3, GTPBP6, LARP4, LPCAT1, SOWAHA, ATP5MF-PTCD1, SH3D19, PANK3, ADSS2, BMP1, ZNF605, FBXO7, DECR2, ENSG00000258790, MTCH2, DRC4, CHST14, STK35, UBA2,
TPM4, PDZD4, PCDH8, NAP1L4, FOXQ1, EZH2, TOMM70, WARS1, OTUD7A, APBB2, MFSD2A, GUCY1A2, GK5, DCAF16, TIMM44, ZMYM2, GRIA2, GBA2, NEFM, ATN1, DCDC2, CBFA2T3, HACD2, MAT2A, NFAT5,
MAP3K5, MORC3, AHI1, MCCC1, CTTN, VEGFA, TSPAN3, FUT9, NRAP, ACTR2, VLDLR, NAGS, NHS, PPFIA3, GRM5, PTPN23, SUPT3H, GPR180, NUP155, CILK1, AQR, AMMECR1L, DIAPH1, FNDC10, PCCB,
OTUD6B, H3C3, B3GAT3, ORMDL2, YWHAB, SAR1A, PLPP2, NALCN, CASKIN2, DNAJC7, ESYT2, SLC43A2, AP4B1, ACTN1, PRPF38A, CORO1C, RXYLT1, KLF7, ASB14, MYBPC3, ATP2B3, TMEM43, GABBR1, ARHGEF9, USP48,
SENP6, EEF2KMT, ZFR, VASN, VAPB, IFT80, IFT25, FNDC3A, XPC, SLC66A1, MN1, DNAJC10, PDE5A, TIFA, ZNF740, SPAG9, MTX3, DTNA, GID8, FNBP4, ZIC5, ZNF618, DNAJC8, KIF20A, H4C5,
ELP3, PTPA, MYH10, CDK19, ACAP3, TPP1, KCNA1, SOX5, BRPF3, ADGRB2, NBEA, BLOC1S1, BATF3, CERK, UNC13C, ANKRD50, TMEM237, TRIM24, ELF4, VSNL1, TRIM21, MYPN, RNF145, CASP2, SIMC1,
FRYL, DSCAML1, GPRC5C, BFAR, PCDHA12, EIF4EBP2, ZBTB43, LRFN4, SLX4IP, ZFX, TMT1A, CYLD, PHF14, NUTF2, SLC39A10, TBC1D19, CNN2, ENSG00000285130, ARHGAP18, PCDHA10, SLITRK1, RUFY1, NME4, ENSG00000286239, ARFGEF1,
PANX1, TOP6BL, MDGA2, AFAP1, ENSG00000264058, NEDD9, BECN1, SVIL, TAGLN3, PAQR8, FBXO45, NEURL1, MTARC2, ORC6, ENSG00000288710, MARVELD1, FAF2, SLC24A4, HIVEP1, SMURF2, SELENBP1, SLC25A25, OBSL1, ARHGDIG, SYN3,
AGFG2, USO1, HERC6, COX19, STAMBPL1, CCDC92B, SCG2, NDUFAF3, EIF2S3B, GTF2I, GALNT7, ENSG00000283321, ARGLU1, CNTN2, ANAPC16, LRPPRC, DDHD2, ENSG00000259529, RGS14, UBR3, PIP5K1A, PSMD1, RPS6KA5, C1orf21, FBN1,
ENSG00000285791, LRRN1, AGL, CELSR1, SVOP, HNRNPH2, S100A16, RLF, TTC3, OBSCN, OSBPL1A, DHX29, PSKH1, SOCS7, CNOT6, GLYR1, ZFHX3, ENSG00000285991, EMP1, VWF, ENO1, NLRC5, SORL1, MAP9, SELENOF,
RASGEF1C, RNF40, COMT, TAF8, ABCB6, CS, ENSG00000255330, OSMR, FN3K, PLIN4, TBC1D4, MYCBP, PGM2L1, KIAA0408, COPRS, IL1RAP, USP22, ANKHD1, SLC12A6, ZYG11B, PNRC1, ENPP1, SLC7A2, CEP170, EPB41L4B,
PRKAA1, ENSG00000288725, PFAS, HYCC2, SEPTIN4, NNT, NPAS2, KIF5A, GAPVD1, GREB1L, LIMS1, MEIS2, COPS8, ZNF655, VXN, NCK2, DLAT, EXOC6B, IQGAP1, DPH1, GATA6, CDH2, HMCN1, SPOCK1, PYURF,
DLC1, WDR59, ENSG00000258728, MAD2L1BP, VWA8, MAP4K4, AKAP11, PDS5B, SCN1A, MPC2, PLCE1, CPAP, CLIC4, FKBP1A, CDK12, TENT2, NEMP1, HECTD4, ING3, PPP6R3, COX17, EYA3, CDC6, ITGB8, DGKG,
WDR3, CEACAM16, ING1, NDUFS1, APPL2, ANKH, ARAF, MDN1, RNF150, ENSG00000256500, CELSR2, ABCG1, TIMM17A, RASGRF2, PCDHAC1, RADIL, SLC25A13, UBAC2, RTL5, CCT5, CACYBP, KIF1B, ENSG00000285708, GNG2, BRI3BP,
KMT2E, CDCA4, CERT1, FNBP1, ADD3, SEC24A, ITPKC, ZDHHC13, GRM3, GLG1, TIMM17B, CACHD1, TYRO3, MIA-RAB4B, PRRC2B, LRRC8A, PCGF1, GPR139, SPTY2D1, VPS13D, AXIN1, OPRL1, MMP16, PHF2, SMAP1,
PPP1R10, RASA2, PIKFYVE, DOCK5, LRRC47, NOL4L, DOCK4, PITPNB, COQ10B, CEP57, KIF21A, ENSG00000283189, HNRNPAB, INO80, NTRK3, PAPOLA, HNRNPA0, PPFIA2, SEPTIN6, PLAA, ENO2, WDR48, PMVK, UNC13A, CFAP74,
ETV1, PPFIA1, PATL1, EPB41L5, EPHB2, DNHD1, CDR2L, HMBS, CAPZA1, ARHGAP28, PPTC7, ENSG00000203546, KDM6A, TRIP13, DPH7, PSME1, TIMM8A, CDT1, INSIG1, NRN1, USP35, GOLGA2, LPGAT1, SCPEP1, ZNF121,
TMEM132B, MKKS, SPRYD7, RAB4B-EGLN2, TEAD2, ATP2B2, SLITRK4, KALRN, NCS1, XIRP2, SOS2, SCN2A, PCDHA1, RNF220, ZSWIM6, ADAM10, KLHL13, GLDN, RPS6KA2, RNF141, MMP14, DCAF5, PTGS1, MCRS1, HSPH1,
EPS15L1, SFI1, RGS5, TTBK2, CMTM6, GREB1, QRSL1, YTHDC2, WDR17, CNTNAP1, RPSA, CPEB2, CD2AP, RBMXL1, LCMT2, CNTN1, UBE2O, EPG5, TECPR1, EPM2AIP1, TRAK2, ENSG00000285901, TMX2-CTNND1, KIAA0753, PDE2A,
KGD4, ENSG00000262660, ELL2, SYNCRIP, TMEM25, PFKM, ATP1A3, DGKE, ATAD5, TIMM9, CHD6, PHKG1, SESTD1, LZTS2, ST3GAL4, NUDT16L1, GPSM1, FGF13, SMAGP, PHLDB2, TCF4, COL6A1, RRAS2, PEAK1, LRMDA,
FBXL18, DCHS1, RSF1, MBOAT1, CUEDC2, CNTFR, RAB1A, THOC5, NCOA2, DYRK1A, TP53INP2, MBTPS1, RMP64, WAC, ZNF830, GUCY1B1, ELK4, FGFR1, TF, TSTD1, KBTBD2, MAEA, UVRAG, CELF5, LRRC59,
SLC16A7, SMARCA2, ZBTB16, RTKN2, FUT8, PGP, CCDC3, KLF8, MED19, SSBP2, CAP1, JADE1, AFDN, SEL1L, ZNF638, DCLK1, PPP1R12B, MIF, TSC1, CAVIN4, ARID1B, ENSG00000284461, SPPL3, PRKCB, TBC1D20,
SHANK2, ABLIM1, CREB1, PGR, OLIG2, NOS1, DNAJC1, SCAND1, TEF, ARMCX2, EDC3, MAP3K1, RALGAPA2, GABRA1, TIAM1, EFEMP1, MRPL27, WNT2, IL33R, TMTC4, RAB4B, MARCKS, POLL, ENSG00000286235, CSNK1A1L,
TOGARAM1, CHD7, UGP2, FOXN2, RMDN3, MBD5, RTRAF, ZBTB10, B4GAT1, ATF6, UBE2W, NOVA1, ETNPPL, PPP2R5C, DIPK1B, PHAX, MSH6, INVS, TIMMDC1, GRIN2D, CALM3, ENSG00000285777, DNAH10, WASF1, FLOT2,
COL5A1, TMF1, TMEM160, NXF1, ULK2, TAOK3, LYST, SEC14L1, HSD17B11, VTA1, MRPS22, PPM1A, LGALSL, ENSG00000268643, MYH6, CTNNA2, TADA2A, CECR2, MEIS1, SYT13, ATP8A1, TAB3, FOSL1, PDZRN3, AFF3,
PLXNA2, PDGFB, ATG2B, LRP1B, SKIL, NR3C1, ARID4B, TK2, STARD4, MBTPS2, DYNC1LI2, JAG1, ITCH, ZBTB7C, GSK3A, NCOA7, RALGAPA1, EIF4G3, FMN2, NDRG4, TPP2, POM121C, GNL1, INPP5F, GDAP2,
ENSG00000257767, ALCAM, ANO6, AAMP, EIF4H, COL4A5, CHST15, PPT2, LRRTM2, PDSS2, JPH4, ANKRD10, ENSG00000273167, SYNPO2, GALNT18, GAN, CHST11, PCDH9, PPT2-EGFL8, GLIS2, KCNH1, ARRB1, FARP2, GPR22, POLG,
RAB11FIP1, WIPF2, SGTB, CNTNAP5, RUNX1T1, ANK2, AHNAK2, PCNX1, CX3CL1, PSMC2, TMEM214, SMAD5, CTDSP2, RBM12, PELI1, STK10, PCSK2, PREX1, PRKG1, ENSG00000258461, STX7, CDH11, ELOVL1, SPARC, FGF7,
DOCK6, BAG4, RUFY2, SIK2, NPHP3, TRAPPC5, CCNB2, DYNC2H1, PSMA6, ABCG2, TMEM178A, ADCY4, USP54, FARSA, SMYD1, CEP120, TANC2, KRT222, TMEM115, NUP93, ARK2N, IGF2BP1, PRKAR1A, POP1, AGAP2,
TRIM32, PLXDC1, ZFYVE21, PPP2R2C, LRRC49, RNF170, RRS1, DDRGK1, TMEM207, SOCS6, EVI5, MCTP1, DIXDC1, UBQLN2, MOCS3, VPS33A, SOCS1, SMC2, KIF2C, COIL, TPRA1, ARHGAP23, HEATR1, ENSG00000285645, POU3F2,
MVD, EPHA7, ELK3, EFNB2, ABCB1, SNTA1, PIAS2, ARL5B, PRDX3, PPDPF, TIA1, PHF20, ELP1, GPR37L1, STIM1, UBAP2L, UTRN, ENSG00000285238, TNFSF10, WDR44, SLC35D2-HSD17B3, DVL3, CKAP5, H1-0, DPYSL2,
FST, PTPRD, CASC3, WASL, ACOX1, INSR, SLK, PRMT9, CYP26A1, TUBG2, ALPL, TFG, TPD52L1, GPR137B, LDHB, C3orf18, CAB39L, CDK14, ERGIC1, JAK1, OCIAD2, MAP2, QTMAN, GRK4, ATRX,
NCAM1, GLRA1, USP31, RNF121, MKRN2, MID1IP1, AADAT, LIMK1, DUSP10, OLFM1, DHX34, ZXDB, PIGV, SLC10A3, FOXP2, TRPC4AP, SEC16B, PCNA, DDX47, MPPED1, CTTNBP2NL, CDC42BPB, CIAPIN1, ENSG00000260836, VPS11,
C6orf62, DCTN1, EIF1AY, ENSG00000256861, WSCD2, ODC1, PTN, CTSF, DIP2A, HEATR6, MPDZ, KCNQ5, FAM199X, POLR1B, OLIG1, NLK, PHYHIP, AMOT, CAMSAP1, STC1, INTS10, ACTR3, SEPTIN9, SBF2, PICK1,
MTMR6, ORC4, RBM14-RBM4, SACM1L, PTP4A3, PTPN11, ASPHD1, IRF9, CLCN4, SSR3, SF3A2, ZFYVE26, NPC1, CELF2, XKR4, PYROXD1, ENSG00000286192, MSH2, FBXL17, ERBB3, YIPF6, UNC5A, CAMK1D, PCDHA7, SLC7A11,
ERBIN, CRIP2, GNB5, LMBRD1, HERC1, TRAF3IP2, SEMA7A, PPWD1, EID2B, MEGF9, UBE2Z, VPS16, ADAM11, IL6ST, HOXA4, TIE1, ATP5MG, FAXDC2, SPTBN2, PDZRN4, SLC25A37, GRK6, NT5C1B-RDH14, NEDD4, KCNC1,
CUL3, CTNNAL1, PYGO2, PIGU, TMEM131L, DLGAP4, COL5A2, THRA, NPNT, PPP2R5E, LOC128092249, CREBRF, CRACD, AASDHPPT, CDSN, PCDHA8, PPARGC1B, CSDE1, ME1, SNX18, DGCR2, HYOU1, LRFN1, ADCY3, CMTM4,
TRAFD1, SPARCL1, CCDC22, FBXO11, RPL7, SLC16A6, OGFRL1, PLEKHM1, USP24, BRINP2, ELF2, BNIP3L, SLIT2, XIAP, FASTKD4, RNF115, PAM, PDE8B, RBM39, RHOA, CAPN3, CPOX, GSN, RBM6, IGSF3,
GSTP1, AFG2A, INA, FEN1, KCNA3, TMEM219, ATP6V1B2, TACR1, HMGB1P1, SYTL2, OGA, SNX12, ZBTB33, RAP1B, TENM3, RRBP1, CHST9, B4GALT2, SIN3B, EPB41, SGTA, CLVS2, RIIAD1, UBLCP1, PRSS1,
EPCAM, KLHL2, RAD51C, WBP4, SYBU, NDRG2, SORCS1, ATP6V0D1, H1-1, KNDC1, SLC6A1, CNKSR2, PCDHA5, ATP6V0A1, ACKR1, SNX17, NIPA1, SMAD7, UTP18, ARHGAP26, DCP1B, MKRN1, ALG9, NOMO1, TRA2B,
SAFB, TPT1, PIN1, NOL10, PIK3R4, CPSF3, RWDD2B, H3C6, ELP2, UGGT1, MYO5A, MBOAT7, MTHFD1L, LMBRD2, MTSS1, MED25, PLEKHA6, TBC1D17, PAX9, CYRIB, DSCAM, XYLT2, LDB1, NR3C2, NADSYN1,
CIAO2A, ARHGEF17, SRGAP1, SLC35F3, ENSG00000284820, ENSG00000260371, ENSG00000285827, NAV2, ENSG00000268797, RBM5, DNAJA2, ARHGAP21, PKP4, ZNRF2, VPS35, ZNF536, DHRSX, ITGAV, DOCK3, GPSM2, RSL1D1, HLTF, PTPN9, PDE3A, KLHL17,
ICAM1, CAMK2A, RALGPS1, PCID2, PACRG, THAP11, LURAP1L, LIG3, ABCC2, ARMC7, WDR47, IL13RA1, UQCRH, DNAJC3, TERF2IP, COMMD3-BMI1, SF1, FZD3, EGLN1, MIPEP, MAGED2, NCKIPSD, RBM27, KIF5C, ATXN7,
TRAPPC8, ABL1, RTKN, MSANTD4, RORB, PDS5A, SESN3, FBLN5, NUP160, FGFR2, PPP1R2, CACNG3, PRDM4, LARP1, HAPLN4, CUL2, TMEM165, SLC12A7, DYNC1I2, CARMIL1, ZNF48, FBXL19, MACO1, SLCO2A1, CEP63,
DHX33, IQCJ-SCHIP1, IREB2, KSR2, CSRNP3, ENSG00000269711, MALT1, BLZF1, UBE3A, ASB1, PCDHA3, RABEP1, TRIM59-IFT80, TRAPPC14, BACH2, PIK3CA, CCNL2, PER2, PCDHA4, SPOPL, MYADM, UQCR11, FUBP1, EEF2K, MAP1A,
B3GAT1, ENSG00000285505, MAPRE1, NCK1, TEDC1, EFR3B, ENSG00000268279, SERTAD3, SCAMP1, HSPA1B, MAP3K20, ASB13, CASK, LRCH4, RSPRY1, DOCK8, ZNF687, VCAN, ZXDA, PPP3CC, NSUN4, FOXI3, MRE11, VEZF1, SRPK2,
MPG, KIF13A, ST6GAL2, PCMT1, MSI2, PGRMC2, ATP6V1C1, TECRL, LPCAT4, PCNX4, ZCCHC8, SMIM10L3, RSRC2, RTN2, WDFY3, WDTC1, OSBPL8, PPP6C, GPBP1L1, ENSG00000257341, CDC50A, YIPF1, ZFP91, PLXNA3, FAM219A,
RMND5A, GNB4, ABHD17C, TRIB2, ARMH3, SCHIP1, NIPSNAP2, ACSL5, ATP11B, PDLIM7, SMC3, ARPP21, SGPP1, SFXN1, ENSG00000284952, GRIN2A, C14orf119, ENSG00000285932, SYT11, BARX2, COG5, MAPKAPK5, TAGLN, PKD2, TSC22D2,
ZNF629, PRMT8, BMF, COPB2, SPG11, BSN, SEPTIN7, BLOC1S2, CEBPD, SWT1, N4BP2L2, BCL11B, ERGIC2, HNRNPC, SLC33A1, LRP1, CRTC1, EHD1, KRT8, NGDN, PCDHA6, MAT2B, RFX7, PHF12, MCM8,
SUN1

Targets supported by HITS-CLIP, Luciferase Reporter Assay (1):
- ARHGAP19 (Rho GTPase activating protein 19)

Targets supported by HITS-CLIP, Luciferase Reporter Assay, Microarrays (1):
RGS2

Targets supported by HITS-CLIP, Luciferase Reporter Assay, PAR-CLIP (1):
BTG1

Targets supported by HITS-CLIP, Luciferase Reporter Assay, Western Blot (1):
ESR1

Targets supported by HITS-CLIP, Microarrays, qCLASH (1):
HNRNPA3

Targets supported by HITS-CLIP, PAR-CLIP (675):
AAK1 AARS1 ABCC5 ABHD2 ABHD5 ACSL3 ACTB ADAMTS1 ADCY6 ADD1 ADGRE5 ADGRL1 ADGRL2 ADNP ADRM1 AFF4 AGAP1 AHNAK AKAP13 AKAP9 ALYREF ANAPC7 ANKHD1-EIF4EBP3 ANKRD12 ANKRD27
ANKRD52 ANO3 ANTXR1 AP1B1 AP1S1 AP2B1 AP2M1 AP3D1 AP3M1 APLP2 AR ARF1 ARFGAP2 ARFIP2 ARHGAP29 ARHGDIA ARID1A ARID2 ARID3A ARID5B ARIH1 ARPC5 ASAP1 ASCC3 ASH1L

microRNA: hsa-miR-22-3p
